Organism: Homo sapiens
Source: miEAA, GO Annotations indirect mature

microRNAs (29):
hsa-miR-5703 hsa-miR-513b-5p hsa-miR-4434 hsa-miR-4286 hsa-miR-6851-5p hsa-miR-4719 hsa-miR-4293 hsa-miR-29a-3p hsa-miR-2909 hsa-miR-1296-5p hsa-miR-324-3p hsa-miR-3157-5p hsa-miR-4443 hsa-miR-1260b hsa-miR-3161 hsa-miR-4516 hsa-miR-7160-3p hsa-miR-6880-5p hsa-miR-4512 hsa-miR-6134 hsa-miR-152-3p hsa-miR-92a-3p hsa-miR-296-3p hsa-miR-6895-5p hsa-let-7c-5p
hsa-miR-4735-5p hsa-miR-4531 hsa-miR-6515-5p hsa-miR-3689d

microRNA set: histone H3-K9 methylation (GO:0051567)
